basophil activation involved in immune response
Sus scrofa, Gene Ontology annotations

A change in morphology and behavior of a basophil resulting from exposure to a cytokine, chemokine, soluble factor, or to (at least in mammals) an antigen which the basophil has specifically bound via IgE bound to Fc-epsilonRI receptors, leading to the initiation or perpetuation of an immune response.

Identifier: GO:0002276
Parent terms: is a leukocyte activation involved in immune response; is a basophil activation; part of myeloid cell activation involved in immune response
Aspect: biological process
Evidence codes: IEA electronic annotation

Genes annotated directly (1):
- ENPP3 (ectonucleotide pyrophosphatase/phosphodiesterase 3): involved in, IEA
